Camurati-Engelmann disease 1
Mus musculus, Alliance of Genome Resources disease annotations

An osteosclerosis characterized by the cortical thickening of the diaphyses of the long bones that has material basis in domain-specific heterozygous mutations in the transforming growth factor-beta-1 gene (TGFB1) on chromosome 19q13.

Identifier: DOID:0061229
Synonyms: CAEND1
Parent terms: is a autosomal dominant disease; is a Camurati-Engelmann disease
Evidence codes: IEA electronic annotation

Associated genes (1):
- Tgfb1 (transforming growth factor, beta 1): implicated via orthology, IEA based on TGFB1 (Hsa)
